Drugs and their targets in the Therapeutic Target Database (DSigDB)
Organism: Homo sapiens
Each line gives the genes, then the name.

inhibitor of MMP14, ADAM17 -> Hydroxamate 9
inhibitor of MMP14, ADAM17 -> CHEMBL550148
inhibitor of MMP14, ADAM17 -> CHEMBL1090283
inhibitor of MMP2 -> Lithospermic acid
inhibitor of MMP9, MMP2, MMP3; drug s of MMP2 -> Tanomastat
inhibitor of MMP2; drug s of MMP2 -> Incyclinide
inhibitor of MMP2 -> AG3340
inhibitor of MMP2 -> cis-ACCP
inhibitor of MMP2 -> sc-74020
inhibitor of MMP2 -> Clinopodic acid C
multitarget of MMP2, MMP1, MMP7; inhibitor of MMP2, MMP1, MMP7; drug s of MMP2, MMP1, MMP7 -> SOLIMASTAT
multitarget of MMP2, MMP1, MMP7; inhibitor of MMP2, MMP1, MMP7; drug s of MMP2, MMP1, MMP7 -> AC1L3WNB
multitarget of MMP2, MMP1, MMP7; inhibitor of MMP2, MMP1, MMP7; drug s of MMP2, MMP1, MMP7 -> Marimastat
multitarget of MMP2, MMP1, MMP7; inhibitor of MMP2, MMP1, MMP7; drug s of MMP2, MMP1, MMP7 -> Prinomastat
inhibitor of MMP2, MMP12 -> CHEMBL373275
inhibitor of MMP2, MMP3 -> PD-169469
inhibitor of MMP2, MMP3 -> CHEMBL249847
inhibitor of MMP2, MMP3 -> PNU-142372
inhibitor of MMP2, MMP3, MMP1 -> CHEMBL8494
inhibitor of MMP2, MMP7 -> CHEMBL388878
inhibitor of MMP3 -> AM-2S
inhibitor of MMP3 -> Futoenone
inhibitor of MMP3, MAP3K8 -> CHEMBL436817
inhibitor of MMP3, MMP1, MMP7 -> CHEMBL288896
inhibitor of MMP3, MMP13 -> HYDROXYAMINOVALINE
inhibitor of MMP3, MMP13 -> 3-METHYLPYRIDINE
inhibitor of MMP3, MMP13 -> 4-methoxybenzenesulfinate
inhibitor of MMP7 -> folate gamma-L-phenylalaninehydroxamic acid
inhibitor of MMP8 -> CHEMBL90403
inhibitor of MMP8 -> 3-AMINO-AZACYCLOTRIDECAN-2-ONE
inhibitor of MMP8 -> 1-HYDROXYAMINE-2-ISOBUTYLMALONIC ACID
inhibitor of MMP8; drug s of MMP8 -> doxycycline
inhibitor of MMP8 -> Glycinamide
inhibitor of MMP8 -> AC1L1BQO
inhibitor of MMP9 -> 2-AMINO-N,3,3-TRIMETHYLBUTANAMIDE
inhibitor of MMP9 -> CHEMBL396296
inhibitor of MMP9 -> Phenylmethylbarbituric acid
inhibitor of MMP9 -> CHEMBL456911
inhibitor of MMP9 -> carboxylated glucosamine
inhibitor of MMP9, MMP13, MMP8 -> CHEMBL448246
